Organism: Homo sapiens
Source: DISEASES (Jensen lab), knowledge channel; confidence from 1 to 5

Genes annotated directly (2):
- PNPLA6 (patatin like domain 6, lysophospholipase): confidence 5, MedlinePlus
- RNF216 (ring finger protein 216): confidence 5, MedlinePlus

Term: Gordon Holmes syndrome
An inherited metabolic disorder characterized by progressive cognitive decline, dementia, hypogonadotropic hypogonadism, and variable movement disorders resulting from disordered ubiquitination that has material basis in homozygous or compound heterozygous mutation in the RNF216 gene on chromosome 7p22.1.
Identifier: DOID:0111587
Synonyms: CAHH; cerebellar ataxia and hypogonadotropic hypogonadism; cerebellar ataxia-hypogonadism syndrome; deficiency of luteinizing hormone-releasing hormone with ataxia; GDHS; LHRH deficiency and ataxia
Parent terms: is a autosomal recessive disease; is a cerebellar ataxia; is a hypogonadotropic hypogonadism; is a inherited metabolic disorder
